spinocerebellar ataxia 19/22
Rattus norvegicus, Rat Genome Database disease ontology annotations

An autosomal dominant cerebellar ataxia that is characterized by mild cerebellar ataxia, cognitive impairment, myoclonus and tremor.

Identifier: DOID:0050970
Synonyms: SCA19; SCA22; spinocerebellar ataxia 19; spinocerebellar ataxia 22; spinocerebellar ataxia type 19/22
Parent terms: is a autosomal dominant cerebellar ataxia
Evidence codes: ISO sequence orthology

Genes annotated directly (2):
- Eef2 (eukaryotic translation elongation factor 2): ISO from ClinVar PMID:25741868
- Kcnd3 (potassium voltage-gated channel subfamily D member 3): ISO from CTD; ISO from OMIM; ISO from ClinVar PMID:11310586
